PMC9841165-mmc2.xlsx-GSC-Glioma Stem Cell GSC
Homo sapiens, Enrichr library Rummagene transcription factors

Study: PMC9841165
Set type: gene sets mined from supplementary tables of open-access papers
Resource: https://rummagene.com/

Genes (263):
PSMA2, SHC4, OCIAD1, NTF4, TBX5, ERBB4, PSMD12, UFL1, HES5, FRZB, ERCC2, MEF2C, LBH, SEMA4F, FOXC1, CDK6, METTL3, PSMB3, PDGFRA, ANXA6, NKX2-5, SOX17, PSMD8, HAND2, H1-8,
PSMD9, SHH, BATF, TACSTD2, DHX36, NUDT21, TCOF1, CORO1C, TCF12, PSMB5, SRF, TRIM6, SEMA4C, SEMA4G, PSMB7, SMAD4, WNT8A, SOX11, PHF5A, PSMC1, HIF1A, WNT3, BMP7, MLLT3, KIT,
OSM, HNF1B, TP73, SOX9, SMO, HOXB4, MAPK1, ECE2, RBM24, PTN, SEMA3D, MAPK3, CHD2, SEMA5B, NRTN, ABL1, PSMC5, FOXO4, NRG1, SEMA3G, SP7, GATA2, REST, SOX10, SOX5,
PEF1, DNMT3L, WNT10A, SOX21, PSMD1, PTPRC, EDNRA, EOMES, PSMB2, SOX8, PSMB4, PSMC4, SETD2, SOX6, HSPA9, PSMD2, XRCC5, PSME1, PSMD3, LIN28A, SEMA4B, CYP26C1, ALDH1A2, EPCAM, ESRRB,
TBX1, WNT3A, ELL3, MTF2, PSMD14, SEMA3F, SEMA3B, BMPR1A, LRP6, YTHDF2, SEMA3A, NELFB, SEMA6D, KDM3A, NRP2, PWP1, PSMB11, BCHE, RDH10, CDK13, LDB1, PRICKLE1, HOXA7, STAT3, PDCD6,
PSMB10, SEMA5A, PDX1, ESR1, PSMA3, ACVR1, SFRP1, MYB, PSMD4, FBXL17, TAFA1, ITCH, PUS7, ISL1, LTBP3, PSMC2, PSMC3, KLHL12, CDK12, N4BP2L2, GATA6, PSMD13, FOXA1, SIX3, ZFP36L2,
SOX18, JARID2, ZNF281, PHACTR4, HNRNPU, GATA4, ZEB2, MSX2, LAMA5, KDM4C, EDN1, GATA1, YAP1, PSMB9, PSMA4, WNT7A, PSME3, HES1, SEMA6A, GPM6A, GREM1, PSME2, NFE2L2, NRP1, EDN3,
PAX2, FZD1, SEMA3C, EIF2AK2, OVOL2, TAFA3, PSMA8, PSMD11, EDNRB, TGFB2, TP63, PSME4, TAL1, FOXC2, SEMA7A, PSMA5, SETD6, RET, PSMA6, PSMD10, SEMA6C, SEMA3E, TAPT1, PRKDC, NOLC1,
TBXT, BMP4, TEAD2, EPOP, PSMB6, LMO2, GDNF, PSMD5, CBFB, SEMA4D, PHOX2B, NSUN2, KITLG, SETD1A, LMBR1L, JAG1, HTR2B, KMT2A, SEMA4A, ALX1, GBX2, SNAI2, POU6F2, PSMC6, NOTCH1,
PSMB1, CFL1, PSMD7, PSMA7, ARB2A, PSMA1, OSR1, TBX2, KBTBD8, ASCL1, RBPJ, PITX2, FGFR2, PSMF1, GSC, PSMD6, FN1, TP53, LMO1, SEMA6B, MYOCD, METTL5, HMGA2, MSX1, EFNB1,
PUM1, TWIST1, TCF3, MSI2, LIF, RUNX2, PSMB8, A2M, MEOX1, GATA3, RUNX1, ACE, FOLR1
